Set: Hs 852.T
Species: Homo sapiens
Database: Enrichr library DepMap CRISPR GeneDependency CellLines 2023
Set type: genes whose CRISPR knockout reduces the fitness of a cancer cell line
Resource: https://depmap.org/

Genes (199):
TAF1D, AHCYL1, FGF3, ZNF468, PTK2, TBC1D1, PPY, VCL, MOGAT2, F2R, FGF19, HEATR3, MYEOV, PRSS23, PDCD6, KRTAP10-9, USP35, RHOA, TBL1XR1, VTI1B, OMP, PXN, SOX10, TSPYL5, FAM229A,
MDM2, EGLN1, SUCO, KCTD21, NSD2, ATP5PO, CUL2, NDUFS4, PRRC2A, ADAM11, MAFK, GDPD5, RNF123, HOXA9, GPI, TPRKB, CAPN5, OST4, DDN, ELMO2, NFRKB, IRF4, CASC3, COXFA4, DIXDC1,
STARD7, FAM53A, PYM1, EAF1, MRGPRF, FURIN, ENDOG, KRTAP5-1, KCNA10, BRD7, SFTA2, CDH2, PDZK1IP1, NRAS, EIF4H, AMBRA1, PDCL3, IFITM2, P4HA3, MAP6, SOCS3, HMGN1, MED7, PDCL, ALG10B,
STT3A, UBIAD1, ATP5MG, IMPDH1, SAP130, CTAGE9, MAP2K7, UBE2H, WDR26, SLC25A5, RPL41, GRK4, TMEM196, SMG8, CRYGD, UVSSA, ITGAV, NWD2, KCTD14, CCDC51, FZD4, GAL, LSM14A, LRRC37A2, ZDHHC11,
AMY2A, ARHGEF5, NFE2L3, ITGB5, MIX23, ADRM1, MYO7A, TEAD1, OR6C6, KRTAP5-3, RGPD4, WWTR1, TSC22D2, GOLGA6D, SOX9, OLFML3, SLC16A1, TMEM230, HAPSTR1, GAB2, SSBP3, THAP5, H3-4, TWF1, MEIOC,
CCDC144A, ME3, KIF14, LCE1B, OR8A1, ABHD17A, ILK, USP18, CACNB3, KLHL35, GPER1, PEF1, PHF12, PNISR, HIKESHI, PAN2, DCAF15, UBE2S, YIPF5, YME1L1, ASS1, ZBTB7A, CNOT2, IHO1, GOLGA6L6,
THRSP, ZEB2, FBLIM1, DUXA, TAPT1, TNNT2, NDE1, MRGPRD, MYO1H, GOLGA8N, ARID2, AKTIP, MEMO1, ICE2, RIC8A, KRT18, NEDD9, SINHCAF, UBE2Q1, AQP7, NACA2, DDA1, GPR146, FERMT2, NKAPD1,
GSDMA, LLPH, SHOC2, SEC62, PTTG1, BRAP, OR4N2, IGHMBP2, CNN2, FGF4, ZFP36L2, HNRNPA1L2, PTPN1, SLC4A5, TPM2, PAK1, MSL1, TOR2A, KDELR2, ARRB1, IMMT, THRAP3, IRS2, DNAH5
